Organism: Homo sapiens
Source: CellMarker 2.0
Tissue: Undefined
Condition: normal

Marker genes (27):
- LRP1 (LDL receptor related protein 1): reported as CD91; company (PMID )
- NT5E (5'-nucleotidase ecto): reported as CD73; experiment (PMID 25112013)
- CD47 (CD47 molecule): company (PMID )
- ENG (endoglin): experiment (PMID 25112013)
- FBLN1 (fibulin 1): experiment (PMID 31431722)
- DDR2 (discoidin domain receptor tyrosine kinase 2): review (PMID 32883324)
- αSMA: experiment (PMID 32690868)
- ECM2 (extracellular matrix protein 2): review (PMID 32883324)
- Vimentin: company (PMID )
- PDGFRA (platelet derived growth factor receptor alpha): experiment (PMID 31209336)
- CD81 (CD81 molecule): company (PMID )
- IL1R1 (interleukin 1 receptor type 1): company (PMID )
- CD34 (CD34 molecule): experiment (PMID 25112013)
- CD19 (CD19 molecule): experiment (PMID 25112013)
- HLA-DR: experiment (PMID 25112013)
- TGF-β1: experiment (PMID 32690868)
- ITGAM (integrin subunit alpha M): experiment (PMID 25112013)
- ITGB1 (integrin subunit beta 1): reported as CD29; company (PMID )
- MME (membrane metalloendopeptidase): reported as CD10; company (PMID )
- MFAP5 (microfibril associated protein 5): experiment (PMID 31431722)
- CD44 (CD44 molecule (IN blood group)): experiment (PMID 25112013)
- PDGFRB (platelet derived growth factor receptor beta): experiment (PMID 31209336)
- COL1A1 (collagen type I alpha 1 chain): experiment (PMID 31431722, 33321106)
- VEGFA (vascular endothelial growth factor A): reported as VEGF; experiment (PMID 32690868)
- S100A4 (S100 calcium binding protein A4): experiment (PMID 31431722)
- THY1 (Thy-1 cell surface antigen): reported as CD90; experiment (PMID 25112013); review (PMID 30816343)
- PTPRC (protein tyrosine phosphatase receptor type C): reported as CD45; experiment (PMID 25112013)

Cell type: Fibroblast, Undefined
Cell Ontology: CL:0000057
Papers: [Preliminary study of the biological characteristics of fibroblasts in human granulation tissue in vitro]. Zhonghua zheng xing wai ke za zhi = Zhonghua zhengxing waike zazhi = Chinese journal of plastic surgery 2014 (PMID 25112013) | Biological heterogeneity and versatility of cancer-associated fibroblasts in the tumor microenvironment. Oncogene 2019 (PMID 30816343) | A cellular census of human lungs identifies novel cell states in health and in asthma. Nature medicine 2019 (PMID 31209336) | Deconstructing Stepwise Fate Conversion of Human Fibroblasts to Neurons by MicroRNAs. Nature immunology 2019 (PMID 31431722) | NORE1A directs apoptotic switch of TNF signaling through reciprocal modulation of ITCH-mediated destruction of TNFRI and BAX. Oncogene 2020 (PMID 32690868) | EPISCORE: cell type deconvolution of bulk tissue DNA methylomes from single-cell RNA-Seq data. Genome biology 2020 (PMID 32883324) | Modeling Human TBX5 Haploinsufficiency Predicts Regulatory Networks for Congenital Heart Disease. Developmental cell 2020 (PMID 33321106)
